Gene group: Ceramide synthases (CERS)
Species: Homo sapiens
Database: HGNC gene groups
Description: References: PMID:25962014.
Identifier: HGNC group 2261

Members (6):
- CERS3 (ceramide synthase 3)
- CERS6 (ceramide synthase 6)
- CERS5 (ceramide synthase 5)
- CERS4 (ceramide synthase 4)
- CERS2 (ceramide synthase 2)
- CERS1 (ceramide synthase 1)
